# Congenital malformation of the left heart

Organism: Homo sapiens
Source: Human Phenotype Ontology gene annotations

Defect or defects of the morphogenesis of the left heart identifiable at birth.

Genes with this phenotype in their diseases (2):
- POLR3A (RNA polymerase III subunit A): Wiedemann-Rautenstrauch syndrome (ORPHA:3455, very rare)
- ANKRD11 (ankyrin repeat domain 11): KBG syndrome (ORPHA:2332, occasional)

Further genes annotated to more specific terms (52):
TMEM218, FRA16E, MCTP2, GJA1, MYRF, NADSYN1, SPOP, TRAF7, GATA6, TBX5, KMT2D, EP300, NOTCH1, CREBBP, SMAD6, DPYSL5, CCDC22, KDM6A, WT1, PLXND1, NKX2-5, PKD1L1, DAW1, STAG2, COQ4,
CIROZ, DTNA, GNB2, HYAL2, H3-3B, GATA5, CIROP, KYNU, HAAO, TBX1, GATA4, PAH, ARHGAP31, ROBO4, IFT27, FOXF1, WASHC5, MKKS, VPS35L, FLI1, DEPDC5, ZIC3, B3GLCT, CDK8, NR2F2,
CPLANE1, CFAP53

Identifier: HP:0045017
Parent terms: is a Abnormal heart morphology
Child terms with annotated genes: Hypoplastic left ventricle (52)
